# ciliary membrane

Organism: Homo sapiens
Source: Harmonizome dataset GO Cellular Component Annotations 2023
Set type: cellular component
Association: gene-cellular component associations from curated gene annotations
Measurement: association by literature curation

The portion of the plasma membrane surrounding a cilium. (Gene Ontology, GO_0060170)

Genes (39):
- ADCY3 (adenylate cyclase 3)
- ARL13A (ARF like GTPase 13A)
- ARL13B (ARF like GTPase 13B)
- BBIP1 (BBSome interacting protein 1)
- BBS1 (Bardet-Biedl syndrome 1)
- BBS2 (Bardet-Biedl syndrome 2)
- BBS4 (Bardet-Biedl syndrome 4)
- BBS5 (Bardet-Biedl syndrome 5)
- BBS7 (Bardet-Biedl syndrome 7)
- BBS9 (Bardet-Biedl syndrome 9)
- CASK (calcium/calmodulin dependent serine protein kinase)
- CNGA2 (cyclic nucleotide gated channel subunit alpha 2)
- CNGA4 (cyclic nucleotide gated channel subunit alpha 4)
- CNGB1 (cyclic nucleotide gated channel subunit beta 1)
- DRD1 (dopamine receptor D1)
- DRD2 (dopamine receptor D2)
- DRD5 (dopamine receptor D5)
- EFCAB7 (EF-hand calcium binding domain 7)
- EVC (EvC ciliary complex subunit 1)
- EVC2 (EvC ciliary complex subunit 2)
- GPR157 (G protein-coupled receptor 157)
- GPR161 (G protein-coupled receptor 161)
- HHIP (hedgehog interacting protein)
- MOSMO (modulator of smoothened)
- PKD1 (polycystin 1, transient receptor potential channel interacting)
- PTCH1 (patched 1)
- RHO (rhodopsin)
- SCNN1A (sodium channel epithelial 1 subunit alpha)
- SEPTIN2 (septin 2)
- SHANK2 (SH3 and multiple ankyrin repeat domains 2)
- SHANK3 (SH3 and multiple ankyrin repeat domains 3)
- SMO (smoothened, frizzled class receptor)
- SSTR3 (somatostatin receptor 3)
- TCTN2 (tectonic family member 2)
- TCTN3 (tectonic family member 3)
- TMEM17 (transmembrane protein 17)
- TMEM231 (transmembrane protein 231)
- TMEM67 (transmembrane protein 67)
- TTC8 (tetratricopeptide repeat domain 8)

Link: http://amigo.geneontology.org/amigo/term/GO:0060170
